tRNA metabolic process (GO:0006399)
Caenorhabditis elegans, WormEnrichr library Coexpression Predicted GO Biological Process 2018

Set type: genes predicted for the term from their co-expression with genes already linked to it

Genes (74):
- lin-35 (Retinoblastoma-like protein homolog lin-35)
- wdr-5.1 (WD repeat-containing protein wdr-5.1)
- mutd-1 (Biogenesis of lysosome-related organelles complex 1 subunit 5)
- orc-5 (Origin recognition complex subunit 5 C-terminal domain-containing protein)
- thk-1 (Thymidine kinase)
- psf-1 (putative DNA replication complex GINS protein PSF1)
- npp-2 (Nuclear pore complex protein Nup85)
- kbp-1 (KNL (kinetochore null) Binding Protein)
- cyb-2.2 (Cyclin N-terminal domain-containing protein)
- aos-1 (SUMO-activating enzyme subunit aos-1)
- fem-3 (Sex-determination protein fem-3)
- sun-1 (Sun domain-containing protein 1)
- bud-31 (Protein BUD31 homolog)
- ccnk-1 (Cyclin-like domain-containing protein)
- mdt-8 (Mediator of RNA polymerase II transcription subunit 8)
- Y38A10A.7 (N-alpha-acetyltransferase 40)
- zhp-3 (Zip homologous protein 3)
- cyn-12 (Peptidyl-prolyl cis-trans isomerase)
- rpb-4 (RNA polymerase Rpb4/RPC9 core domain-containing protein)
- F44B9.8 (putative replication factor C subunit 5)
- lin-37 (uncharacterized protein)
- exos-3 (Exosome complex component RRP40)
- pash-1 (DRBM domain-containing protein)
- chaf-2 (CAF1B/HIR1 beta-propeller domain-containing protein)
- memb-2 (Golgi SNAP receptor complex member 2)
- ndc-80 (Kinetochore protein ndc-80)
- gfl-1 (YEATS domain-containing protein)
- isy-1 (Protein isy-1)
- rnh-2 (Ribonuclease H2 subunit A)
- lin-53 (putative histone-binding protein lin-53)
- pri-1 (DNA primase small subunit)
- cyn-4 (Peptidyl-prolyl cis-trans isomerase 4)
- sut-6 (FHA domain-containing protein)
- R74.7 (Putative tRNA (cytidine(32)/guanosine(34)-2'-O)-methyltransferase)
- kbp-2 (Mediator of RNA polymerase II transcription subunit 21)
- ssup-72 (RNA polymerase II subunit A C-terminal domain phosphatase ssup-72)
- eri-1 (3'-5' exonuclease eri-1)
- F56D2.2 (RBR-type E3 ubiquitin transferase)
- ZC434.4 (Ribosomal RNA-processing protein 7 homolog)
- row-1 (C2H2-type domain-containing protein)
- pqbp-1.1 (WW domain-containing protein)
- gpd-1 (Glyceraldehyde-3-phosphate dehydrogenase 1)
- mcm-10 (Protein MCM10 homolog)
- F37A4.2 (PRKRIP1 family protein)
- mdf-1 (uncharacterized protein)
- mdt-6 (Mediator of RNA polymerase II transcription subunit 6)
- rei-1 (Guanine nucleotide exchange factor rei-1)
- ubc-7 (putative ubiquitin-conjugating enzyme E2 7)
- cep-1 (Transcription factor cep-1)
- mis-12 (uncharacterized protein)
- asfl-1 (putative histone chaperone asf-1-like protein)
- slx-1 (Structure-specific endonuclease subunit SLX1 homolog)
- nasp-1 (Protein NASP homolog 1)
- mdt-20 (Mediator of RNA polymerase II transcription subunit 20)
- san-1 (BUB1 N-terminal domain-containing protein)
- metl-1 (tRNA (guanine-N(7)-)-methyltransferase)
- zyg-1 (putative serine/threonine-protein kinase zyg-1)
- zipt-2.4 (Zinc transporter ZIP3)
- cyn-10 (Peptidyl-prolyl cis-trans isomerase 10)
- prp-18 (Pre-mRNA-splicing factor 18)
- rfc-4 (Replication factor C subunit 4)
- pbs-3 (Proteasome subunit beta type-3)
- gtf-2H3 (General transcription factor IIH subunit 3)
- fcp-1 (RNA polymerase II subunit A C-terminal domain phosphatase)
- lsm-1 (U6 snRNA-associated Sm-like protein LSm1)
- dsh-2 (DiSHevelled related)
- swah-1 (ANK_REP_REGION domain-containing protein)
- impt-1 (Protein IMPACT homolog)
- ciao-2B (MIP18 family protein F45G2.10)
- lab-1 (Long arms of the bivalent protein 1)
- psf-2 (putative DNA replication complex GINS protein PSF2)
- rpa-1 (putative replication factor A 73 kDa subunit)
- eri-5 (Protein kinase domain-containing protein;Tudor domain-containing protein)
- C27F2.10 (PCI domain-containing protein 2 homolog)
